Transcription factor: HOXB5 (homeobox B5)
Species: Homo sapiens
Database: ChEA3 tissue library, skin
Content: genes co-expressed with the factor in samples of this tissue

Co-expressed genes (299):
HOXB6, HOXB8, HOXB3, HOXB2, HOXB4, HOXC6, HOXB7, HOXC8, HAPLN1, HOXC5, PCDHA7, PES1P1, MYH13, SYTL5, NBPF5P, OR10D3, CTD-2269E23.2, RP11-419C19.1, CTD-2269E23.3, PCDHA8, RP11-601H16.1, SUCLA2P2, PCDHA3, RP11-299H22.3, RP11-467M13.3,
RP11-335E8.1, MED15P1, MYH4, EIF3FP1, OR8G2P, RP11-42L13.3, PPFIBP1, OR51I1, OR8D1, AC073091.2, APCDD1L, DNM1, GS1-600G8.4, RP13-492C18.2, ATXN3L, SRSF1P1, OR52D1, GLI4, OR8D2, OR8G3, MC4R, AC000374.1, RP11-536C10.10, SOX5, AC104389.31,
OR8B4, OR8X1P, OR51Q1, AKAP8P1, DUXAP9, MED15P7, OR51B8P, OR51M1, OR8B8, OR51I2, FOXD1, OR51B6, OR51B2, OR8B2, MYH1, TPTE, BAGE2, TGFBI, OR8G1, RP11-275A14.1, OR51B3P, PMPCAP1, RP11-702C7.1, AC009310.1, POTEG,
RP11-697E23.1, RP11-419C19.3, OR8B6P, NFYAP1, OR8B10P, ASCL5, OR51J1, CGB3, SALL4P1, RPL32P14, ACTBL2, WI2-88277B6.1, OR8C1P, COL19A1, POTEE, CCDC144NL, FOXR2, PCDHA2, MZF1, ANKRD30A, TUFMP1, RPP40P1, ATP13A1, LA16C-60H5.7, OR8A2P,
POTEI, HM13, RP11-262H14.5, PHB2, ALK, SPATA31C2, EN1, GGT7, GOLGA2P11, NF1P6, OR51A10P, GRAMD4P2, CENPIP1, TMPRSS5, TUBB8P1, GTF2IP13, HTRA1, SLITRK5, MMP16, EYA4, AL589743.1, RP11-378I6.3, MELTF, SLC5A3, LA16C-3G11.7,
RP11-345K9.3, RP11-378I6.2, HOXB9, FP325317.1, DMRTA1, AC009336.19, TGFB1, HOXC4, RYR2, OGT, SLC26A2, NF1P8, AC136616.1, RP11-236F9.2, GAMTP2, OR51B5, SCG2, SP9, MS4A13, LTBP3, FAM186B, RP11-536C10.26, SLC6A10P, RP13-146A14.1, TBX10,
RP11-381O7.3, ITGB3, OR8B9P, ARFGAP1, SLC25A24P1, AL356585.1, AL356585.2, NBPF4, EPHA3, BMS1P22, PENK, GSC, LCN1, WDR27, E2F6P3, OR8B1P, MEOX2, PCDHA6, AGMO, SLC26A1, CDH13, RP11-460N11.2, FAR2P4, VENTXP3, AACSP1,
HERC2P2, PHF2P2, FZD8, LOX, PLXNB3, SLC16A6P1, LTBP2, WWTR1, ABCC6P1, NUTM2A, RP11-574E24.3, AQP7P1, OR51K1P, AL121578.5, GNAS, RP11-1415C14.3, RP11-498E11.2, CTD-2134P3.2, RAC1P9, H2AP, FGFRL1, PHACTR2P1, SUCLG2P4, AC002075.3, OR8Q1P,
CTB-60B18.10, BMS1P13, BNIP3P4, HOXD4, RHPN1, OR6L2P, NTN3, SMG5, GRAMD1B, GALNT2, AP000705.6, CLPSL1, CSPG4, FAM27E3, COL9A3, CCNL2, FKBP10, AC012512.1, BICD1, RP11-746P2.3, SNX18P12, ADAMTSL1, GDI1, IL13RA2, MTAP,
ACP6, PCDHB6, AC104057.1, GRM8, DCAF8, PTPRN, SLC25A24P2, ZNF355P, AQP7P2, GALR2, SORCS1, MGAT4B, RP11-344E13.1, AC087499.5, TFAP2B, TMEM158, AL121578.7, CHRM3, AC104073.1, NSUN5P1, SUGP2, RP11-564P9.1, OR8G5, RP11-667F9.1, GDNF,
INTS3, CHPF2, RP4-740C4.5, BX072566.1, FAR2P1, INHBA, KCNV2, LAMB1, ISLR, POTEH, PCBP4, DPY19L3, ANKH, BX004987.1, SDHC, ERGIC1, RP11-454P7.3, WWP2, STEAP3, SAGE1, MOCOS, CTHRC1, RP4-789D17.4, RP11-167P23.4, NLGN2,
RP11-366M4.14, CYCSP6, INTS4P2, NTSR1, RGPD2, STX16, TXNL1P1, UHRF2, INTS4, C20orf204, ZNF324, HGF, SRGAP2, HCN2, TMTC2, FAM229A, VIM, SMG1P5, ZNF648, DZIP1, PHC2, AC009014.3, MORC4, AC009477.7
